# porcine

Organism: Homo sapiens
Source: Harmonizome dataset GeneRIF Biological Term Annotations
Set type: biological term
Association: gene-biological term associations from literature-supported statements describing functions of genes
Measurement: association by literature curation

Genes (52):
ABCB1, ABCC3, ABCG2, ACTN2, ADA2, ALB, APOBEC3C, AQP3, BST2, CALCRL, CD163, CD40LG, CD47, CHGA, CHGB, CRNN, CTSL, F2, F8, FASLG, FUT1, GAL3ST2, GHRL, GLA, GLI2,
GLTP, GPER1, GYPA, HGF, HLA-E, HMGB1, HSD17B7, IGF1, IL13, IL4, KLRK1, LGALS3, NCR2, NOS3, NPPB, NR4A3, PRDX2, PREP, PRNP, RAMP1, RAMP3, RLN2, SIRPA, STIM1, SYP,
TERT, VEGFA
